Gene list: PMC5731705-pone.0189664.s004.xlsx-DN Vs control-GO 0042127
Species: Homo sapiens
Database: Enrichr library Rummagene signatures
Study: PMC5731705
Set type: gene sets mined from supplementary tables of open-access papers
Resource: https://rummagene.com/

Labelled down (107):
- RPS6KA2 (ribosomal protein S6 kinase A2)
- MMP12 (matrix metallopeptidase 12)
- DDR1 (discoidin domain receptor tyrosine kinase 1)
- SOX4 (SRY-box transcription factor 4)
- IGFBP2 (insulin like growth factor binding protein 2)
- CYP1B1 (cytochrome P450 family 1 subfamily B member 1)
- IFITM3 (interferon induced transmembrane protein 3)
- PRDM1 (PR/SET domain 1)
- MIF (macrophage migration inhibitory factor)
- TGM2 (transglutaminase 2)
- GSDME (gasdermin E)
- SKAP2 (src kinase associated phosphoprotein 2)
- ID1 (inhibitor of DNA binding 1)
- KIF20B (kinesin family member 20B)
- ANGPT1 (angiopoietin 1)
- CSF3 (colony stimulating factor 3)
- TTK (TTK protein kinase)
- IL1B (interleukin 1 beta)
- IL4R (interleukin 4 receptor)
- GPNMB (glycoprotein nmb)
- ZMIZ1 (zinc finger MIZ-type containing 1)
- TWIST1 (twist family bHLH transcription factor 1)
- PTPRN (protein tyrosine phosphatase receptor type N)
- IL24 (interleukin 24)
- PODN (podocan)
- DPT (dermatopontin)
- GNG5B (G protein subunit gamma 5B)
- MAGED1 (MAGE family member D1)
- CDCA7L (cell division cycle associated 7 like)
- CXCL5 (C-X-C motif chemokine ligand 5)
- IFI30 (IFI30 lysosomal thiol reductase)
- FOXP1 (forkhead box P1)
- ASPM (assembly factor for spindle microtubules)
- CCL2 (C-C motif chemokine ligand 2)
- EDN1 (endothelin 1)
- AKR1C1 (aldo-keto reductase family 1 member C1)
- TBX3 (T-box transcription factor 3)
- CYBA (cytochrome b-245 alpha chain)
- RAC2 (Rac family small GTPase 2)
- AQP1 (aquaporin 1 (Colton blood group))
- NUAK1 (NUAK family kinase 1)
- NFKBIA (NFKB inhibitor alpha)
- ACE (angiotensin I converting enzyme)
- FAP (fibroblast activation protein alpha)
- AKR1B1 (aldo-keto reductase family 1 member B)
- PDGFRB (platelet derived growth factor receptor beta)
- EGR1 (early growth response 1)
- CXCL6 (C-X-C motif chemokine ligand 6)
- CXCL1 (C-X-C motif chemokine ligand 1)
- NES (nestin)
- RGCC (regulator of cell cycle)
- ERRFI1 (ERBB receptor feedback inhibitor 1)
- SEMA5A (semaphorin 5A)
- DPP4 (dipeptidyl peptidase 4)
- HMOX1 (heme oxygenase 1)
- NTN1 (netrin 1)
- PTGER2 (prostaglandin E receptor 2)
- TNFRSF21 (TNF receptor superfamily member 21)
- STX3 (syntaxin 3)
- RUNX3 (RUNX family transcription factor 3)
- ID2 (inhibitor of DNA binding 2)
- BMP2 (bone morphogenetic protein 2)
- CCNB1 (cyclin B1)
- GNG5 (G protein subunit gamma 5)
- PTGES (prostaglandin E synthase)
- SLIT3 (slit guidance ligand 3)
- MARCKSL1 (MARCKS like 1)
- ITGA2 (integrin subunit alpha 2)
- NRG1 (neuregulin 1)
- SOD2 (superoxide dismutase 2)
- APOD (apolipoprotein D)
- NFIB (nuclear factor I B)
- PDGFD (platelet derived growth factor D)
- AKR1C3 (aldo-keto reductase family 1 member C3)
- KCNK2 (potassium two pore domain channel subfamily K member 2)
- SAT1 (spermidine/spermine N1-acetyltransferase 1)
- EFNB1 (ephrin B1)
- IGFBP5 (insulin like growth factor binding protein 5)
- ETV5 (ETS variant transcription factor 5)
- CCN2 (cellular communication network factor 2)
- SERPINB7 (serpin family B member 7)
- E2F1 (E2F transcription factor 1)
- ECM1 (extracellular matrix protein 1)
- NRP2 (neuropilin 2)
- SFRP1 (secreted frizzled related protein 1)
- WNT5A (Wnt family member 5A)
- NOTCH3 (notch receptor 3)
- PLXNB3 (plexin B3)
- IFITM1 (interferon induced transmembrane protein 1)
- THBS4 (thrombospondin 4)
- NAMPT (nicotinamide phosphoribosyltransferase)
- DHCR24 (24-dehydrocholesterol reductase)
- AKR1C4 (aldo-keto reductase family 1 member C4)
- OSR2 (odd-skipped related transciption factor 2)
- ACVRL1 (activin A receptor like type 1)
- IFIT3 (interferon induced protein with tetratricopeptide repeats 3)
- VEGFC (vascular endothelial growth factor C)
- KIF14 (kinesin family member 14)
- CDC6 (cell division cycle 6)
- SERPINF1 (serpin family F member 1)
- CRLF1 (cytokine receptor like factor 1)
- CXCL3 (C-X-C motif chemokine ligand 3)
- ZNF503 (zinc finger protein 503)
- PTN (pleiotrophin)
- AKR1C2 (aldo-keto reductase family 1 member C2)
- CXCL2 (C-X-C motif chemokine ligand 2)
- KIT (KIT proto-oncogene, receptor tyrosine kinase)
